plant-type vacuole (part 2 of 2)
Arabidopsis thaliana, Gene Ontology annotations

A closed structure that is completely surrounded by a unit membrane, contains liquid, and retains the same shape regardless of cell cycle phase. An example of this structure is found in Arabidopsis thaliana.

Identifier: GO:0000325
Synonyms: vacuole, cell cycle-independent morphology
Parent terms: is a vacuole
Child terms with annotated genes: protein storage vacuole (23); plant-type vacuole membrane (156); senescence-associated vacuole (1); central vacuole (6)
Aspect: cellular component
Evidence codes: HDA high-throughput direct assay; IBA biological aspect of ancestor; IDA direct assay; ISS sequence or structural similarity; TAS traceable author statement

Genes annotated directly, continued:
- BGL2: located in, HDA PMID:15539469
- BGLU10: located in, HDA PMID:15539469
- BGLU18: located in, HDA PMID:15539469
- BGLU21: located in, HDA PMID:15539469
- BGLU8: located in, HDA PMID:15539469
- BIP1: located in, HDA PMID:15539469; HDA PMID:17151019
- BIP2: located in, HDA PMID:15539469; HDA PMID:17151019
- BNQ2: located in, HDA PMID:15539469
- BSK1: located in, HDA PMID:15539469
- BT4: located in, HDA PMID:17151019
- BTI1: located in, HDA PMID:15539469
- c-NAD-MDH1: located in, HDA PMID:15539469; HDA PMID:17151019
- C4H: located in, HDA PMID:17151019
- CAM3: located in, HDA PMID:15539469
- CAM5: located in, HDA PMID:17151019
- CAS1: located in, HDA PMID:15539469
- CAT2: located in, HDA PMID:15539469; HDA PMID:17151019
- CAT3: located in, HDA PMID:15539469
- CAT4: located in, HDA PMID:15539469; HDA PMID:17151019
- CAT8 (cationic amino acid transporter 8): located in, HDA PMID:17151019
- CAT9: located in, HDA PMID:17151019
- CAX1: located in, HDA PMID:15539469
- CB5-E: located in, HDA PMID:15539469; HDA PMID:17151019
- CBL2: located in, HDA PMID:15539469
- CBL3: located in, HDA PMID:15539469; HDA PMID:17151019
- CBSX6: located in, HDA PMID:15539469
- CCD1: located in, HDA PMID:15539469; HDA PMID:17151019
- CDPK6: located in, HDA PMID:15539469
- CEP1 (Cysteine proteinases superfamily protein): located in, IDA PMID:25035401
- CIB22 (LYR family of Fe/S cluster biogenesis protein): located in, HDA PMID:17151019
- CIP1: located in, HDA PMID:15539469; HDA PMID:17151019
- CLC-C: located in, HDA PMID:17151019
- CLH1: located in, HDA PMID:15539469
- CLV1 (Leucine-rich receptor-like protein kinase family protein): part of, IDA PMID:21333538
- CNX1: located in, HDA PMID:15539469; HDA PMID:17151019
- COPT5: located in, HDA PMID:15539469; HDA PMID:17151019
- COPT6 (Ctr copper transporter family): located in, HDA PMID:15539469
- COR413-PM1: located in, HDA PMID:15539469
- COR413-PM2: located in, HDA PMID:17151019
- CORI3: located in, HDA PMID:15539469
- CR88: located in, HDA PMID:17151019
- CRB (chloroplast RNA binding protein): located in, HDA PMID:15539469
- CRK12: located in, HDA PMID:15539469
- CRT1a: located in, HDA PMID:17151019
- CRT1b: located in, HDA PMID:15539469
- CRY2: located in, HDA PMID:15539469
- CSD3: located in, HDA PMID:15539469
- CYL1: located in, HDA PMID:15539469
- CYP706A1: located in, HDA PMID:17151019
- CYP86A1: located in, HDA PMID:15539469
- CYS1 (cystatin-1): located in, HDA PMID:17151019
- CYTC-1: located in, HDA PMID:17151019
- DELTA-TIP: located in, HDA PMID:15539469; HDA PMID:17151019
- DET3: located in, HDA PMID:15539469; HDA PMID:16618929; HDA PMID:17151019
- DGL1: located in, HDA PMID:15539469; HDA PMID:17151019
- DHAR1 (dehydroascorbate reductase): located in, HDA PMID:15539469
- DJ1A: located in, HDA PMID:15539469; HDA PMID:17151019
- DL1: located in, HDA PMID:15539469; HDA PMID:17151019
- DL1E: located in, HDA PMID:15539469; HDA PMID:17151019
- DL3: located in, HDA PMID:15539469
- DTX35: located in, HDA PMID:17151019
- DWF1: located in, HDA PMID:15539469; HDA PMID:17151019
- ECA1: located in, HDA PMID:17151019
- EIF4A-2: located in, HDA PMID:17151019
- EMB1687: located in, HDA PMID:15539469
- EMB2296: located in, HDA PMID:17151019
- EMP1: located in, HDA PMID:17151019
- ENODL17: located in, HDA PMID:15539469
- ENODL2 (early nodulin-like protein 2): located in, HDA PMID:15539469
- ENT1: located in, HDA PMID:17151019
- ERD4: located in, HDA PMID:15539469; HDA PMID:17151019
- ERDL6: is active in, IBA | located in, HDA PMID:17151019
- ESM1: located in, HDA PMID:15539469
- FAAH: located in, HDA PMID:15539469; HDA PMID:17151019
- FBA8: located in, HDA PMID:17151019
- FCLY: located in, HDA PMID:15539469; HDA PMID:17151019
- FIP2: located in, HDA PMID:15539469
- FKBP15-2: located in, HDA PMID:15539469
- FLA17: located in, HDA PMID:15539469
- FLA18: located in, HDA PMID:15539469
- FLA2: located in, HDA PMID:17151019
- FLDH: located in, HDA PMID:15539469; HDA PMID:17151019
- FLOT1: located in, HDA PMID:15539469; HDA PMID:17151019
- FQR1: located in, HDA PMID:17151019
- FRUCT5: located in, HDA PMID:15539469
- FUC1: located in, HDA PMID:15539469
- G3Pp4: located in, HDA PMID:17151019
- GAMMA CAL2: located in, HDA PMID:17151019
- GAMMA-TIP: located in, HDA PMID:15539469; HDA PMID:17151019
- GAPC1: located in, HDA PMID:17151019
- GAUT3 (galacturonosyltransferase 3): located in, HDA PMID:17151019
- GCR1: located in, HDA PMID:17151019
- GDH2: located in, HDA PMID:17151019
- GDPD5: located in, HDA PMID:15539469
- GGH2: located in, HDA PMID:15539469
- GGH3 (gamma-glutamyl hydrolase 3): located in, HDA PMID:15539469
- GGT1: located in, HDA PMID:15539469
- GLL22: located in, HDA PMID:15539469; HDA PMID:16618929; HDA PMID:17151019
- GLP9: located in, ISS PMID:9869400
- GLR2.7: located in, HDA PMID:15539469
- GLX1 (glyoxalase/bleomycin resistance protein/dioxygenase superfamily protein): located in, HDA PMID:15539469
- GOS12: located in, HDA PMID:15539469
- GOX2: located in, HDA PMID:15539469
- GPT2: located in, HDA PMID:17151019
- GRF1: located in, HDA PMID:15539469
- GRF2: located in, HDA PMID:15539469; HDA PMID:17151019
- GRF3: located in, HDA PMID:15539469
- GRP5: is active in, IBA | located in, IDA PMID:19434422
- GRXC2: located in, HDA PMID:15539469
- GSR2: located in, HDA PMID:15539469
- GSTF10: located in, HDA PMID:15539469
- GSTF2: located in, HDA PMID:15539469
- GSTF6: located in, HDA PMID:15539469
- GSTF7 (glutathione S-transferase 7): located in, HDA PMID:15539469
- GSTF8: located in, HDA PMID:17151019
- GSTF9: located in, HDA PMID:15539469
- GSTU19: located in, HDA PMID:17151019
- HA1: located in, HDA PMID:15539469
- HA2: located in, HDA PMID:17151019
- HA9: located in, HDA PMID:17151019
- HAP6: located in, HDA PMID:17151019
- HBP1: located in, HDA PMID:15539469; HDA PMID:17151019
- HCF107: located in, HDA PMID:17151019
- HCHIB: located in, HDA PMID:17151019
- HD2B: located in, HDA PMID:17151019
- HEXO1: located in, HDA PMID:15539469
- HIR1: located in, HDA PMID:15539469; HDA PMID:17151019
- HIR2: located in, HDA PMID:15539469; HDA PMID:17151019
- HIS4: located in, HDA PMID:15539469; HDA PMID:17151019
- HK5: located in, HDA PMID:15539469
- HOG1: located in, HDA PMID:17151019
- HSC70-1: located in, HDA PMID:17151019
- HSP60: located in, HDA PMID:17151019
- HSP60-2: located in, HDA PMID:17151019
- HSP60-3A: located in, HDA PMID:17151019
- HSP70: located in, HDA PMID:17151019
- Hsp81.4: located in, HDA PMID:17151019
- HTA9: located in, HDA PMID:15539469
- HXK1: located in, HDA PMID:15539469; HDA PMID:17151019
- INT1: located in, HDA PMID:15539469
- IQD30: located in, HDA PMID:15539469
- IRT3: located in, HDA PMID:17151019
- IRX6: located in, HDA PMID:17151019
- JAL23: located in, HDA PMID:15539469
- JR1: located in, HDA PMID:15539469
- KEU: located in, HDA PMID:15539469
- KUP5: located in, HDA PMID:17151019
- KUP7: located in, HDA PMID:16618929; HDA PMID:17151019
- LHCB2.2: located in, HDA PMID:17151019
- LOS1: located in, HDA PMID:17151019
- MAB1: located in, HDA PMID:17151019
- MAP65-4: located in, HDA PMID:15539469
- MBP1: located in, HDA PMID:15539469
- MDH (malate dehydrogenase): located in, HDA PMID:17151019
- MGT2: located in, HDA PMID:15539469
- MOT1: located in, HDA PMID:15539469
- MOT2: located in, HDA PMID:15539469
- MPK16: located in, HDA PMID:15539469
- MPPalpha: located in, HDA PMID:17151019
- MPPBETA: located in, HDA PMID:17151019
- MSL6: located in, HDA PMID:17151019
- mtHsc70-1 (mitochondrial heat shock protein 70-1): located in, HDA PMID:17151019
- MTHSC70-2: located in, HDA PMID:17151019
- MVP1: located in, HDA PMID:15539469
- NADP-ME2: located in, HDA PMID:17151019
- NDPK1: located in, HDA PMID:15539469; HDA PMID:17151019
- NFD2: located in, HDA PMID:15539469
- NHL3: located in, HDA PMID:17151019
- NHX1: located in, TAS PMID:10455050
- NHX4: located in, HDA PMID:17151019
- NIA2: located in, HDA PMID:15539469
- NPC3: located in, HDA PMID:15539469
- NRAMP3: located in, HDA PMID:17151019
- NRAMP4: located in, HDA PMID:15539469
- NRPB1: located in, HDA PMID:15539469
- NSF: located in, HDA PMID:15539469
- NTMC2T6.1: located in, HDA PMID:15539469
- NUDT3: located in, HDA PMID:15539469
- OASA1: located in, HDA PMID:17151019
- OEP16-1 (outer plastid envelope protein 16-1): located in, HDA PMID:15539469
- PAA1: located in, HDA PMID:17151019
- PAD1: located in, HDA PMID:17151019
- PAE1: located in, HDA PMID:17151019
- PAG1: located in, HDA PMID:17151019
- PAP26: located in, HDA PMID:15539469
- PAP3: located in, HDA PMID:15539469
- PBA1: located in, HDA PMID:17151019
- PBC1: located in, HDA PMID:17151019
- PBD1: located in, HDA PMID:17151019
- PCAP1: located in, HDA PMID:15539469
- PCR1: located in, HDA PMID:15539469
- PDAT: located in, HDA PMID:15539469
- PDIL1-1: located in, HDA PMID:15539469
- PDIL1-2: located in, HDA PMID:17151019
- PDIL1-3: located in, HDA PMID:17151019
- PDIL1-4: located in, HDA PMID:17151019
- PDIL2-3: located in, HDA PMID:15539469
- PDIL5-2: located in, HDA PMID:17151019
- PDX1L4: located in, HDA PMID:17151019
- PEN3: located in, HDA PMID:17151019
- PFL: located in, HDA PMID:15539469; HDA PMID:17151019
- PGK: located in, HDA PMID:17151019
- PGL2: located in, HDA PMID:17151019
- PGY2: located in, HDA PMID:17151019
- PHB1: located in, HDA PMID:17151019
- PHB2: located in, HDA PMID:15539469; HDA PMID:17151019
- PHB3: located in, HDA PMID:15539469; HDA PMID:17151019
- PHB4: located in, HDA PMID:15539469; HDA PMID:17151019
- PHB6: located in, HDA PMID:17151019
- PHOT1: located in, HDA PMID:15539469
- Phox4: located in, HDA PMID:15539469
- PHT3;1: located in, HDA PMID:17151019
- PIP1A: located in, HDA PMID:15539469
- PIP1B: located in, HDA PMID:15539469
- PIP2A: located in, HDA PMID:15539469
- PKT3: located in, HDA PMID:17151019
- PKT4: located in, HDA PMID:15539469
- PLAT1: located in, HDA PMID:15539469; HDA PMID:17151019
- PLDDELTA (phospholipase D delta): located in, HDA PMID:15539469
- PMD2: located in, HDA PMID:17151019
- PMDH2 (peroxisomal NAD-malate dehydrogenase 2): located in, HDA PMID:15539469
- PME1: located in, HDA PMID:17151019
- PMEPCRA: located in, HDA PMID:17151019
- PMP: located in, HDA PMID:17151019
- POP2 (Pyridoxal phosphate (PLP)-dependent transferases superfamily protein): located in, HDA PMID:17151019
- PR5: located in, HDA PMID:15539469
- PRA7: located in, HDA PMID:17151019
- Prx37 (Peroxidase superfamily protein): located in, HDA PMID:15539469
- PRXCA: located in, HDA PMID:15539469
- PRXCB: located in, HDA PMID:15539469; HDA PMID:17151019
- PTR2: located in, HDA PMID:15539469; HDA PMID:16618929; HDA PMID:17151019
- PUM5: located in, HDA PMID:15539469
- PUMP1: located in, HDA PMID:17151019
- PXN: located in, HDA PMID:17151019
- PYK10: located in, HDA PMID:15539469
- QUL1: located in, HDA PMID:17151019
- RA-5: located in, HDA PMID:15539469
- RAB1C: located in, HDA PMID:15539469
- RAB6A: located in, HDA PMID:17151019
- RABA1b: located in, HDA PMID:17151019
- RABA5a (RAB GTPase homolog A5A): located in, HDA PMID:17151019
- RABB1C: located in, HDA PMID:15539469
- RABE1c: located in, HDA PMID:15539469; HDA PMID:17151019
- RABG3A: located in, HDA PMID:17151019
- RABG3B: located in, HDA PMID:15539469
- RABG3d (RAB GTPase homolog G3D): located in, HDA PMID:15539469; HDA PMID:17151019
- RABG3E: located in, HDA PMID:17151019
- RANGAP2: located in, HDA PMID:17151019
- RD20: located in, HDA PMID:15539469
- RD21A: located in, HDA PMID:15539469
- RGP1: located in, HDA PMID:17151019
- RHD3: located in, HDA PMID:17151019
- RKL1 (receptor-like kinase 1): located in, HDA PMID:17151019
- RNS2: located in, HDA PMID:15539469
- ROC5: located in, HDA PMID:17151019
- RP1: located in, HDA PMID:17151019
- RPL18: located in, HDA PMID:17151019
- RPL34: located in, HDA PMID:17151019
- RPL5B: located in, HDA PMID:15539469
- RPS15: located in, HDA PMID:17151019
- RPS15A: located in, HDA PMID:17151019
- rps15ae: located in, HDA PMID:15539469
- RPS18C (S18 ribosomal protein): located in, HDA PMID:15539469; HDA PMID:17151019
- RPS5A: located in, HDA PMID:15539469
- RPS5B: located in, HDA PMID:17151019
- SAC52 (Ribosomal protein L16p/L10e family protein): located in, HDA PMID:17151019
- SAG24: located in, HDA PMID:17151019
- SAR1: located in, HDA PMID:17151019
- scpl20: located in, HDA PMID:15539469
- scpl26: located in, HDA PMID:15539469
- scpl29: located in, HDA PMID:15539469
- SCPL34 (serine carboxypeptidase-like 34): located in, HDA PMID:15539469
- SCPL49: located in, HDA PMID:15539469
- scpl50 (serine carboxypeptidase-like 50): located in, HDA PMID:15539469
- SDH6: located in, HDA PMID:15539469; HDA PMID:17151019
- SDRB: located in, HDA PMID:17151019
- SGR4: located in, HDA PMID:15539469; HDA PMID:16618929; HDA PMID:17151019
- SHD: located in, HDA PMID:15539469; HDA PMID:17151019
- SKU5: located in, HDA PMID:17151019
- SMT1: located in, HDA PMID:15539469
- SOUL-1 (SOUL heme-binding family protein): located in, HDA PMID:15539469
- SPHK1: located in, HDA PMID:15539469
- SPP1: located in, HDA PMID:17151019
- SPPL3: located in, HDA PMID:17151019
- SR1: located in, HDA PMID:15539469
- SS2: located in, HDA PMID:15539469; HDA PMID:17151019
- SSL3: located in, HDA PMID:17151019
- STL2P: located in, HDA PMID:17151019
- STP1: located in, HDA PMID:15539469
- SYP23: located in, HDA PMID:17151019
- SYP51: located in, HDA PMID:15539469
- SYP52: located in, HDA PMID:15539469
- SYTA: located in, HDA PMID:15539469
- TCH3: located in, HDA PMID:17151019
- TCTP: located in, HDA PMID:17151019
- TGG1 (thioglucoside glucohydrolase 1): located in, HDA PMID:15539469
- TGG2: located in, HDA PMID:15539469
- TIL: located in, HDA PMID:15539469; HDA PMID:17151019
- TIP2: located in, HDA PMID:15539469; HDA PMID:17151019
- TIP2;2 (tonoplast intrinsic protein 2;2): located in, HDA PMID:15539469; HDA PMID:17151019
- TLL1: located in, HDA PMID:15539469
- TMN7: located in, HDA PMID:17151019
- TMT1: located in, HDA PMID:15539469; HDA PMID:17151019; IDA PMID:21838775
- TMT2: located in, HDA PMID:15539469; HDA PMID:17151019
- TOC75-III: located in, HDA PMID:17151019
- TOM1: located in, HDA PMID:17151019
- TOM20-4: located in, HDA PMID:17151019
- TOM22-V: located in, HDA PMID:17151019
- TOM2A: located in, HDA PMID:15539469
- TOM40: located in, HDA PMID:17151019
- TPC1: is active in, IBA | located in, HDA PMID:15539469; IDA PMID:15772667; HDA PMID:17151019
- TPI: located in, HDA PMID:15539469; HDA PMID:17151019
- TPP2: located in, HDA PMID:15539469; HDA PMID:17151019
- TRH1: located in, HDA PMID:17151019
- TRX3: located in, HDA PMID:15539469
- TSA1: located in, HDA PMID:15539469
- TTR1: located in, HDA PMID:17151019
- TUA4: located in, HDA PMID:17151019
- TUB5: located in, HDA PMID:17151019
- TUB9 (tubulin beta-9 chain): located in, HDA PMID:17151019
- TUF: is active in, IBA | located in, HDA PMID:15539469; HDA PMID:16618929; HDA PMID:17151019
- UBC31: located in, HDA PMID:15539469
- UBQ14: located in, HDA PMID:15539469
- UBQ3: located in, HDA PMID:15539469
- UBQ8: located in, HDA PMID:15539469
- UBQ9: located in, HDA PMID:17151019
- UGT80B1: located in, HDA PMID:15539469; HDA PMID:17151019
- UNE5: located in, HDA PMID:17151019
- UXS4: located in, HDA PMID:17151019
- VAB1: located in, HDA PMID:15539469; HDA PMID:17151019
- VAB2: located in, HDA PMID:15539469; HDA PMID:17151019
- VAB3: located in, HDA PMID:15539469; HDA PMID:17151019
- VAG2: located in, HDA PMID:15539469; HDA PMID:17151019
- VAM3 (Syntaxin/t-SNARE family protein): located in, HDA PMID:15539469; IDA PMID:16306062
- VAMP711: located in, HDA PMID:15539469
- VDAC1: located in, HDA PMID:15539469; HDA PMID:17151019
- VDAC2 (voltage dependent anion channel 2): located in, HDA PMID:17151019
- VDAC3: located in, HDA PMID:15539469; HDA PMID:17151019
- VGT1: located in, HDA PMID:17151019
- VHA-A: located in, HDA PMID:15539469; HDA PMID:16618929; HDA PMID:17151019
- VHA-A2: located in, HDA PMID:15539469; HDA PMID:16618929; HDA PMID:17151019
- VHA-A3: located in, HDA PMID:15539469; HDA PMID:16618929; HDA PMID:17151019
- VHA-C3: located in, HDA PMID:15539469
- VHA-E2: is active in, IBA
- VHA-E3: is active in, IBA | located in, HDA PMID:15539469; HDA PMID:17151019
- VIK: located in, IDA PMID:21838775
- VMA10: located in, HDA PMID:15539469; HDA PMID:17151019; ISS PMID:11004467
- VSP1: located in, HDA PMID:15539469
- VSP2: located in, HDA PMID:15539469
- VSR4: located in, HDA PMID:15539469
- WAK1: located in, HDA PMID:15539469
- WAT1: located in, HDA PMID:17151019
- XBCP3 (xylem bark cysteine peptidase 3): located in, HDA PMID:15539469
- XCP1: located in, IDA PMID:11788755
- XIJ: located in, HDA PMID:15539469
- YSL4: located in, HDA PMID:17151019
- YSL6: located in, HDA PMID:17151019
- ZAC: located in, HDA PMID:15539469
- ZAT: located in, HDA PMID:17151019

Shown not to apply (1):
- PR4 (pathogenesis-related 4): located in, IDA PMID:22868784

Further genes annotated to more specific terms (127):
AHA10, ALMT1, ALMT12, ALMT6, ALMT9, ALPHA-VPE, APD1, APD2, APD3, APD4, AT1G03890, AT1G08440, AT1G09157, AT1G12470, AT1G18420, AT1G22540, AT1G22550, AT1G22570, AT1G22670, AT1G25480, AT1G35625, AT1G35630, AT1G52180, AT1G68600, AT1G71980,
AT1G72120, AT1G72125, AT1G72130, AT1G77220, AT2G26130, AT2G27240, AT2G36810, AT3G11680, AT3G15380, AT3G58060, AT4G00910, AT4G09560, AT4G11810, AT4G14240, AT4G18425, AT4G22990, AT4G27870, AT5G33280, AT5G46090, AT5G46600, AT5G46610, AT5G61350, ATVPS33, BETA-VPE, CAX2,
CAX3, CAX4, CAX5, CAX6, CBL1, CBL10, CBL6, CBL7, CBL9, CIPK21, CLC-A, CLC-B, CRA1, CRU2, CRU3, DAU2, DELTA-VPE, DMP1, DMP2, EMB2754, ESL1, GAMMA-VPE, GSTF12, IREG2, JASON,
KCO1, KCO2, KCO3, KCO5, KCO6, LAZ1, MOB1-like, MTPA2, NRT2.7, OCT2, OCT3, OCT4, OCT5, OCT6, PAH1, PAP85, PSD2, PTR4, PTR6, PYL4, PYR1, RAB7B, RMR1, RSH2, SAG12,
SGR2, SOS2, SPHK2, SRC2, SUT4, SWEET16, SWEET17, THH1, TIP2;3, TIP3;1, TIP4;1, TMT3, TOM3, TPK4, TT12, TT4, TT5, USPL1, VAP27-1, VCL1, VPS11, VPS41, VPS45, VTI13, ZIF1,
ZIFL1, ZIFL2
